GO term: L-arginine biosynthetic process
Species: Candida albicans SC5314
Database: Gene Ontology annotations
Description: The chemical reactions and pathways resulting in the formation of arginine, 2-amino-5-(carbamimidamido)pentanoic acid.
Identifier: GO:0006526
Synonyms: arginine anabolism; arginine biosynthesis; arginine formation; arginine synthesis
Parent terms: is a arginine metabolic process; is a glutamate family amino acid biosynthetic process
Aspect: biological process
Evidence codes: IBA biological aspect of ancestor; IEA electronic annotation; IMP mutant phenotype

Genes annotated directly (9):
- ARG8 (acetylornithine transaminase): acts upstream of or within, IEA | involved in, IBA
- ARG2 (acetyl-CoA:L-glutamate N-acetyltransferase): involved in, IBA
- CPA1 (carbamoyl-phosphate synthase (glutamine-hydrolyzing)): involved in, IBA
- ARG1 (argininosuccinate synthase): acts upstream of or within, IMP PMID:6358187 | involved in, IBA
- ARG5,6 (bifunctional acetylglutamate kinase/N-acetyl-gamma-glutamyl-phosphate reductase): acts upstream of or within, IMP PMID:9043106; IMP PMID:10074081; IMP PMID:10620776; IEA | involved in, IBA
- CPA2 (carbamoyl-phosphate synthase (glutamine-hydrolyzing)): involved in, IBA
- ARG3 (ornithine carbamoyltransferase): acts upstream of or within, IEA | involved in, IBA
- ARG4 (argininosuccinate lyase): acts upstream of or within, IMP PMID:8194754; IMP PMID:20737428 | involved in, IBA
- ECM42 (glutamate N-acetyltransferase): acts upstream of or within, IEA
